Organism: Sus scrofa
Source: Gene Ontology annotations
Aspect: biological process
Evidence codes: IBA biological aspect of ancestor; IEA electronic annotation

Genes annotated directly (2):
- SLC51A (solute carrier family 51 member A): involved in, IEA
- SLC51B (SLC51 subunit beta): involved in, IBA; IEA

GO term: bile acid secretion
The regulated release of bile acid, composed of any of a group of steroid carboxylic acids occurring in bile, by a cell or a tissue.
Identifier: GO:0032782
Parent terms: is a monocarboxylic acid transport; is a acid secretion
